long-term memory
Canis lupus familiaris, Gene Ontology annotations

The memory process that deals with the storage, retrieval and modification of information a long time (typically weeks, months or years) after receiving that information. This type of memory is typically dependent on gene transcription regulated by second messenger activation.

Identifier: GO:0007616
Parent terms: is a memory
Aspect: biological process
Evidence codes: IBA biological aspect of ancestor; IEA electronic annotation

Genes annotated directly (2):
- CPEB3 (cytoplasmic polyadenylation element binding protein 3): involved in, IBA
- EGR1 (early growth response 1): involved in, IBA

Genes annotated directly: involved in, IEA (10):
A0A8I3PVD2, APOE, ARC, CALB1, CAMK4, GP1BA, LRG1, NFATC4, NPAS4, SHANK1
